non-canonical inflammasome complex assembly
Bos taurus, Gene Ontology annotations

The aggregation, arrangement and bonding together of a set of components to form a non-canonical inflammasome complex.

Identifier: GO:0160075
Parent terms: is a protein-containing complex assembly
Aspect: biological process
Evidence codes: ISS sequence or structural similarity

Genes annotated directly (1):
- NR4A1 (nuclear receptor subfamily 4 group A member 1): involved in, ISS
